Organism: Drosophila melanogaster
Source: FlyEnrichr library GO Biological Process GeneRIF
Set type: genes linked to the term through PubMed papers that mention both

Genes (11):
GluRIIA LamC fz2 RhoGAP100F Ten-m l(2)gl Neto Nrx-1 Pak Ten-a Akt

Gene set: postsynaptic membrane assembly (GO:0097104)
